Disease: ragopathy
Species: Danio rerio
Database: Alliance of Genome Resources disease annotations
Description: A syndrome that has material basis in mutations in heterodimeric Ras-related small GTP-binding proteins (Rag-GTPases), which bind mTORC1 in an amino acid-dependent manner and serve as crucial regulators of its kinase activity towards various substrates.
Identifier: DOID:0061140
Parent terms: is a syndrome
Evidence codes: IEA electronic annotation

Associated genes (1):
- rraga (Ras-related GTP binding A): implicated via orthology, IEA based on raga-1 (Cel)
